BIOCARTA_PTDINS_PATHWAY
Rattus norvegicus, MSigDB C2, Enrichment Map gene sets

Note: members projected from human orthologs

Genes (21):
- Pfkp (phosphofructokinase, platelet)
- Rac1 (Rac family small GTPase 1)
- Prkcz (protein kinase C, zeta)
- Prkce (protein kinase C, epsilon)
- Btk (Bruton tyrosine kinase)
- Pfkm (phosphofructokinase, muscle)
- Jag1 (jagged canonical Notch ligand 1)
- Vav2 (vav guanine nucleotide exchange factor 2)
- Pdpk1 (3-phosphoinositide dependent protein kinase-1)
- Akt1 (AKT serine/threonine kinase 1)
- Pfkl (phosphofructokinase, liver type)
- Plcg1 (phospholipase C, gamma 1)
- Lyn (LYN proto-oncogene, Src family tyrosine kinase)
- Ap2m1 (adaptor related protein complex 2 subunit mu 1)
- Bad (BCL2-associated agonist of cell death)
- Gsk3b (glycogen synthase kinase 3 beta)
- Arf1 (ARF GTPase 1)
- Rab5a (RAB5A, member RAS oncogene family)
- Eea1 (early endosome antigen 1)
- Arhgef2 (Rho/Rac guanine nucleotide exchange factor 2)
- Gsk3a (glycogen synthase kinase 3 alpha)
